Disease: otopalatodigital syndrome type 1
Species: Xenopus tropicalis
Database: Alliance of Genome Resources disease annotations
Description: An otopalatodigital syndrome spectrum disorder characterized by cleft palate, mild skeletal anomalies including digital anomalies, and conductive deafness caused by ossicular anomalies that has material basis in heterozygous or hemizygous mutation in exon 3, 4, or 5 of the FLNA gene on chromosome Xq28.
Identifier: DOID:0111783
Synonyms: OPD1; OPD I SYNDROME; OPD syndrome 1; Opd Syndrome, Type 1; oto-palato-digital syndrome, type 1; oto-palato-digital syndrome, type I
Parent terms: is a X-linked dominant disease; is a otopalatodigital syndrome spectrum disorder
Evidence codes: IEA electronic annotation

Associated genes (1):
- flna (filamin A): implicated via orthology, IEA based on FLNA (Hsa)
